# stem cell development (GO:0048864)

Organism: Homo sapiens
Source: miEAA, GO Annotations indirect mature

microRNAs (38):
hsa-miR-101-3p, hsa-miR-1238-3p, hsa-miR-1292-3p, hsa-miR-144-3p, hsa-miR-1471, hsa-miR-147a, hsa-miR-1913, hsa-miR-195-5p, hsa-miR-223-5p, hsa-miR-297, hsa-miR-3198, hsa-miR-324-3p, hsa-miR-329-3p, hsa-miR-335-5p, hsa-miR-362-3p, hsa-miR-3941, hsa-miR-4309, hsa-miR-4313, hsa-miR-4464, hsa-miR-4653-3p, hsa-miR-4748, hsa-miR-4781-3p, hsa-miR-497-5p, hsa-miR-5093, hsa-miR-548az-5p,
hsa-miR-548t-5p, hsa-miR-567, hsa-miR-572, hsa-miR-595, hsa-miR-603, hsa-miR-664a-3p, hsa-miR-670-3p, hsa-miR-6818-5p, hsa-miR-6867-5p, hsa-miR-6882-3p, hsa-miR-6887-3p, hsa-miR-7108-3p, hsa-miR-8485
